MDM1 (Saccharomyces cerevisiae): relations recorded in curated interaction databases

MDM1 interacts with LNP1 (BioGRID) [PMID 22875988]; NAB2 (BioGRID) [PMID 19840948]; SLA2 (BioGRID) [PMID 22875988]; SSA1 (BioGRID) [PMID 22940862]; SSA2 (BioGRID) [PMID 22940862]; USO1 (BioGRID) [PMID 22875988].